synaptic vesicle fusion to presynaptic active zone membrane
Rattus norvegicus, Gene Ontology annotations

Fusion of the membrane of a synaptic vesicle with the presynaptic active zone membrane, thereby releasing its cargo neurotransmitters into the synaptic cleft.

Identifier: GO:0031629
Synonyms: synaptic vesicle fusion to pre-synaptic membrane; synaptic vesicle fusion to presynaptic membrane
Parent terms: is a synaptic vesicle membrane organization; is a vesicle fusion to plasma membrane; part of synaptic vesicle exocytosis
Aspect: biological process
Evidence codes: IBA biological aspect of ancestor; IDA direct assay; IMP mutant phenotype; ISO sequence orthology; ISS sequence or structural similarity

Genes annotated directly (7):
- Snapin (SNAP-associated protein): acts upstream of or within, ISO
- Syt1 (synaptotagmin 1): involved in, IDA PMID:22810233; IDA PMID:23663838
- Vamp1 (vesicle-associated membrane protein 1): involved in, IMP PMID:23663838
- Prrt2 (proline-rich transmembrane protein 2): involved in, ISS; IBA; ISO
- Stx1b (syntaxin 1B): involved in, IBA; ISO
- Vamp2 (vesicle-associated membrane protein 2): involved in, IMP PMID:23663838
- Stxbp1 (syntaxin binding protein 1): involved in, IDA PMID:22810233

Genes annotated directly: involved in, IBA (6):
Snap23, Snap25, Snap29, Snap47, Stx11, Stx2
